Organism: Homo sapiens
Source: miEAA, miRTarBase mature

microRNAs (35):
- hsa-let-7a-5p
- hsa-let-7b-5p
- hsa-let-7c-5p
- hsa-let-7d-5p
- hsa-let-7e-5p
- hsa-let-7f-5p
- hsa-let-7g-5p
- hsa-let-7i-5p
- hsa-miR-1250-3p
- hsa-miR-1252-3p
- hsa-miR-1277-5p
- hsa-miR-1303
- hsa-miR-146a-5p
- hsa-miR-146b-5p
- hsa-miR-153-5p
- hsa-miR-190a-3p
- hsa-miR-202-3p
- hsa-miR-205-3p
- hsa-miR-218-5p
- hsa-miR-3123
- hsa-miR-3925-5p
- hsa-miR-4458
- hsa-miR-4500
- hsa-miR-4719
- hsa-miR-5011-5p
- hsa-miR-5683
- hsa-miR-5696
- hsa-miR-579-3p
- hsa-miR-6083
- hsa-miR-6504-3p
- hsa-miR-656-3p
- hsa-miR-664b-3p
- hsa-miR-7153-5p
- hsa-miR-92b-3p
- hsa-miR-98-5p

microRNA set: AKAP8
